microRNA set: RTF1
Species: Homo sapiens
Database: miEAA, miRTarBase mature

microRNAs (18):
hsa-miR-10b-3p, hsa-miR-193b-5p, hsa-miR-196b-5p, hsa-miR-26a-5p, hsa-miR-26b-5p, hsa-miR-3152-3p, hsa-miR-3170, hsa-miR-3941, hsa-miR-411-5p, hsa-miR-4639-3p, hsa-miR-466, hsa-miR-4672, hsa-miR-4789-3p, hsa-miR-509-3p, hsa-miR-6812-3p, hsa-miR-6832-5p, hsa-miR-6855-5p, hsa-miR-6890-5p
